# sodium-independent organic anion transport

Organism: Drosophila melanogaster
Source: Gene Ontology annotations
Aspect: biological process
Evidence codes: IBA biological aspect of ancestor

The directed, sodium-independent, movement of organic anions into, out of or within a cell, or between cells, by means of some agent such as a transporter or pore.

Genes annotated directly: involved in, IBA (9):
Oatp26F, Oatp30B, Oatp33Ea, Oatp33Eb, Oatp58Da, Oatp58Db, Oatp58Dc, Oatp74D, rtet

Identifier: GO:0043252
Parent terms: is a transmembrane transport
